17p11.2 microduplication syndrome
Homo sapiens, Orphanet rare diseases and associated genes

17p11.2 microduplication syndrome is a rare chromosomal anomaly syndrome, resulting from the partial duplication of the short arm of chromosome 17, typically characterized by hypotonia, poor feeding, failure to thrive, developmental delay (particularly cognitive and language deficits), mild-moderate intellectual deficit, and neuropsychiatric disorders (behavioral problems, anxiety, attention deficit hyperactivity disorder, autistic spectrum disorder, bipolar disorder). Structural cardiovascular anomalies (dilated aortic root, bicommissural aortic valve, atrial/ventricular and septal defects) and sleep disturbance (obstructive and central sleep apnea) are also frequently associated.

Identifier: ORPHA:1713
Parent terms: is a Partial duplication of the short arm of chromosome 17 syndrome; is a Multiple congenital anomalies/dysmorphic syndrome-intellectual disability; is a Genetic multiple congenital anomalies/dysmorphic syndrome-intellectual disability

Associated genes (1):
- RAI1 (retinoic acid induced 1): role in the phenotype, PMID:20188345
